Organism: Mus musculus
Source: miEAA, miRWalk GO mature

microRNAs (3):
- mmu-miR-155-5p
- mmu-miR-29a-3p
- mmu-miR-29b-3p

microRNA set: GO0050777 negative regulation of immune response
